Set: reduced ampa-mediated synaptic currents
Species: Mus musculus (genes given as human orthologs)
Database: Harmonizome dataset MPO Gene-Phenotype Associations
Description: reduction in the measured amplitude, current density or duration of response to stimulation of AMPA receptors (Mammalian Phenotype Ontology, MP_0011003)
Link: http://www.informatics.jax.org/searches/Phat.cgi?id=MP:0011003
Set type: phenotype
Association: gene-phenotype associations from phenotyping studies of knockout mice
Measurement: association by various assays depending on phenotype

Genes (9):
- DLG4 (discs large MAGUK scaffold protein 4)
- CNIH2 (cornichon family AMPA receptor auxiliary protein 2)
- CACNG2 (calcium voltage-gated channel auxiliary subunit gamma 2)
- RPS6KA3 (ribosomal protein S6 kinase A3)
- GRIA1 (glutamate ionotropic receptor AMPA type subunit 1)
- KALRN (kalirin RhoGEF kinase)
- NLGN3 (neuroligin 3)
- MAPK8IP2 (mitogen-activated protein kinase 8 interacting protein 2)
- GRIN1 (glutamate ionotropic receptor NMDA type subunit 1)
